Organism: Caenorhabditis elegans
Source: Gene Ontology annotations
Aspect: molecular function
Evidence codes: IBA biological aspect of ancestor; IEA electronic annotation

Genes annotated directly (1):
- adss-1: enables, IEA; IBA

GO term: adenylosuccinate synthase activity
Catalysis of the reaction: L-aspartate + GTP + IMP = N(6)-(1,2-dicarboxyethyl)-AMP + GDP + 3 H+ + phosphate.
Identifier: GO:0004019
Parent terms: is a ligase activity, forming carbon-nitrogen bonds
